GO term: alpha,alpha-trehalose-phosphate synthase (UDP-forming) activity
Species: Candidozyma auris
Database: Gene Ontology annotations
Description: Catalysis of the reaction: UDP-glucose + D-glucose-6-phosphate = UDP + alpha,alpha-trehalose-6-phosphate.
Identifier: GO:0003825
Synonyms: transglucosylase activity; trehalose 6-phosphate synthase activity; trehalose 6-phosphate synthetase activity; trehalose-phosphate synthase activity; trehalose-phosphate synthetase activity; trehalosephosphate-UDP glucosyl transferase activity
Parent terms: is a UDP-glucosyltransferase activity
Aspect: molecular function
Evidence codes: IEA electronic annotation

Genes annotated directly (1):
- CJI97_002357: enables, IEA
